# polyphosphate kinase activity

Organism: Saccharomyces cerevisiae S288C
Source: Gene Ontology annotations
Aspect: molecular function
Evidence codes: EXP inferred from experiment; IBA biological aspect of ancestor; IDA direct assay; IEA electronic annotation

Catalysis of the reaction: ATP + phosphate(n) = ADP + phosphate(n+1).

Genes annotated directly (4):
- VTC2 (vacuolar transporter chaperone): enables, IBA
- VTC3 (vacuolar transporter chaperone): enables, IBA
- VTC4 (Vtc4p): enables, IDA PMID:19390046; EXP PMID:24114837; IEA; IBA
- VTC5 (Vtc5p): enables, IBA

Identifier: GO:0008976
Synonyms: polyphosphate polymerase activity
Parent terms: is a kinase activity; is a phosphotransferase activity, phosphate group as acceptor
